pulmonary emphysema
Homo sapiens, Alliance of Genome Resources disease annotations

A chronic obstructive pulmonary disease that is characterized by permanent enlargement of air spaces distal to the terminal bronchioles and the destruction of the alveolar walls.

Identifier: DOID:9675
Synonyms: Centriacinar Emphysema; centriacinar emphysemas; Centrilobular Emphysema; centrilobular emphysemas; Focal Emphysema; focal emphysemas
Parent terms: is a chronic obstructive pulmonary disease; is a Emphysema
Evidence codes: IAGP association of genotype and phenotype; IDA direct assay; IEA electronic annotation; IEP expression pattern; IMP mutant phenotype

Associated genes (48):
- GSTP1 (glutathione S-transferase pi 1): implicated, IAGP PMID:20525719
- HMOX1 (heme oxygenase 1): implicated, IAGP PMID:10631150
- CCL11 (C-C motif chemokine ligand 11): marker, IEP PMID:17983873
- EPHX1 (epoxide hydrolase 1): implicated, IAGP PMID:9288046; IAGP PMID:20525719; IAGP PMID:12579334
- KL (klotho): implicated via orthology, IEA based on Kl (Mmu)
- MUS81 (MUS81 structure-specific endonuclease subunit): implicated via orthology, IEA based on Mus81 (Mmu)
- CLPTM1L (CLPTM1 like): implicated, IAGP PMID:21622582
- ALB (albumin): marker, IEP PMID:24365562
- SFTPC (surfactant protein C): implicated, IAGP PMID:18038590
- ITGB6 (integrin subunit beta 6): implicated via orthology, IEA based on Itgb6 (Mmu)
- GCLC (glutamate-cysteine ligase catalytic subunit): implicated via orthology, IEA based on Gclc (Rno)
- TLR4 (toll like receptor 4): implicated via orthology, IEA based on Tlr4 (Mmu)
- FUT8 (fucosyltransferase 8): implicated via orthology, IEA based on Fut8 (Mmu)
- NQO1 (NAD(P)H quinone dehydrogenase 1): marker, IEP PMID:18559366
- HDAC2 (histone deacetylase 2): marker via orthology, IEA based on Hdac2 (Rno)
- BLOC1S6 (biogenesis of lysosomal organelles complex 1 subunit 6): implicated via orthology, IEA based on Bloc1s6 (Mmu)
- INS (insulin): implicated, IDA PMID:21950537
- CCL2 (C-C motif chemokine ligand 2): marker, IEP PMID:20966041
- CXCL10 (C-X-C motif chemokine ligand 10): marker, IEP PMID:15526056
- NOS2 (nitric oxide synthase 2): marker via orthology, IEA based on Nos2 (Rno)
- EDNRA (endothelin receptor type A): implicated via orthology, IEA based on Ednra (Rno)
- CSF3 (colony stimulating factor 3): implicated, IDA PMID:19537526
- IL18 (interleukin 18): marker via orthology, IEA based on Il18 (Rno)
- MMP2 (matrix metallopeptidase 2): marker via orthology, IEA based on Mmp2 (Rno)
- KEAP1 (kelch like ECH associated protein 1): marker, IEP PMID:18559366
- CXCL9 (C-X-C motif chemokine ligand 9): marker, IEP PMID:15526056
- MMP9 (matrix metallopeptidase 9): implicated, IMP PMID:18408070 | marker via orthology, IEA based on Mmp9 (Rno) | marker, IEP PMID:14605041
- CST3 (cystatin C): marker, IEP PMID:27994288
- MMP1 (matrix metallopeptidase 1): implicated, IAGP PMID:17363767
- SPINK5 (serine peptidase inhibitor Kazal type 5): marker, IEP PMID:32101459
- CTSS (cathepsin S): marker, IEP PMID:27994288
- ELANE (elastase, neutrophil expressed): implicated via orthology, IEA based on Elane (Rno)
- GSTM1 (glutathione S-transferase mu 1): implicated, IAGP PMID:20495862
- PTMA (prothymosin alpha): implicated via orthology, IEA based on Ptma (Mmu)
- NFE2L2 (NFE2 like bZIP transcription factor 2): marker, IEP PMID:18559366
- EGR1 (early growth response 1): marker, IEP PMID:11021835
- GSTM3 (glutathione S-transferase mu 3): marker, IEP PMID:19723343
- PTGS2 (prostaglandin-endoperoxide synthase 2): implicated via orthology, IEA based on Ptgs2 (Rno)
- SMPD3 (sphingomyelin phosphodiesterase 3): marker, IEP PMID:20448054
- FSTL1 (follistatin like 1): implicated via orthology, IEA based on Fstl1 (Mmu)
- JUN (Jun proto-oncogene, AP-1 transcription factor subunit): implicated via orthology, IEA based on Jun (Mmu)
- SERPINA1 (serpin family A member 1): implicated, IDA PMID:19941265; IAGP PMID:21030517
- NFKBIA (NFKB inhibitor alpha): implicated via orthology, IEA based on Nfkbia (Rno)
- FGA (fibrinogen alpha chain): marker via orthology, IEA based on Fga (Rno)
- CCR5 (C-C motif chemokine receptor 5): marker, IEP PMID:15526056
- TGFB1 (transforming growth factor beta 1): implicated, IAGP PMID:18670143
- SMO (smoothened, frizzled class receptor): implicated via orthology, IEA based on Smo (Mmu)
- CXCR3 (C-X-C motif chemokine receptor 3): marker, IEP PMID:15526056

Shown not to apply (1):
- EPHX1 : not implicated, IAGP PMID:10853854
